# ZNF223 (zinc finger protein 223)

Organism: Homo sapiens
Source: ChEA3 tissue library, urinary
Content: genes co-expressed with the factor in samples of this tissue

Co-expressed genes (299):
ZNF222, ZNF235, FBXO38, ZNF112, LYPD6B, SUPT20H, TAS2R14, ZNF224, TBC1D30, ZNF572, ZNF607, MIOS, TENT2, ZNF846, PTCD3, ZMYM2, ANAPC4, HEATR5B, ZDHHC20, TMEM181, ZNF45, ZNF461, BNIP3P40, ZNF586, PAPOLA,
ZNF226, CRYZP1, ZNF180, OFD1, ZNF776, ARFGEF3, CENPUP2, ZNF507, ZNF780B, ACP6, COP1, RP11-160A9.3, ZNF107, ZNF792, ELAPOR2, HELZ, ZNF225, CCNC, ZNF260, RELCH, ZNF221, BCKDHB, RP11-235P11.1, ACOXL, NF1,
CHI3L2, ZNF30, ZNF559-ZNF177, USP45, ATF7IP, PGAP1, CTD-2027I19.2, ZNF227, AC007790.4, ZNF780A, ZNF510, ERCC6, DHRS2, ARPC4-TTLL3, DOP1A, ZNF443, ZNF81, TRAK1, TMEM154, ZFP30, ZNF561, DPEP2, PLA2G2F, ZNF181, ZNF544,
RPL9P30, ZNF155, DNM1L, SPG11, TPP2, ST3GAL5, AC003989.4, VPS8, KTN1, RP11-812I20.2, ZNF823, NPEPPS, TC2N, MED23, AC003989.3, SEC23IP, SPICE1, FER1L4, ZNF284, AGO4, MACROH2A1, DGKH, ZNF708, RP11-263K4.1, PRR14L,
ZNF252P, BRWD3, SCAF11, TRAPPC13, CCSER1, TNKS2, USP48, BNIP3P10, BRAF, CDCA4P1, URI1, ZNF680, SLC38A2, ZNF41, RP11-631M21.7, DICER1, MAP4K5, RP5-1049G16.4, ZNF799, OMG, SMCHD1, DDI2, INPP4A, SOS1, DPY19L3,
RP11-349G13.3, HYAL6P, CEP192, TBX3, S100A6, BDP1P, PMS2, OXNAD1, ZNF91, SGPL1, MON2, ZFP62, SLC38A1, CEP350, CROT, ZNF737, RALGAPB, ZNF175, PARP8, RP13-104F24.1, GCNT7, GDPD1, ZNF440, IKZF2, TATDN2P2,
GCNT4, VN1R83P, ZNF436, CD46, INMT-MINDY4, RP1-179N16.3, ZNF254, ZNF626, TRBV8-2, VIPR1, RPL12P36, ZNF75BP, RP5-874C20.8, NDUFS5P1, PARN, SIRPD, ARID2, RP11-705C15.2, RP11-556O9.4, COG3, QRSL1P3, PSMD10P1, GTF2I, RP11-274B21.1, RP11-56B16.2,
CTD-2587H24.4, RP11-411G7.2, ATP7A, RP11-715J22.1, RP11-578F21.6, SNX14, ZNF552, NUFIP2, ZNF33A, ZNF146, HECTD2, RP11-332O19.2, UBR2, CTD-2350C19.5, RPL37P1, SLX4IP, ZNF211, PPFIBP2, COG2, FAM106A, REV1, FOXA1, USP34, ALOX12P2, GAPDHP42,
BNIP3P8, RAB11FIP1P1, PARP4, SMG1P3, RP11-1365D11.1, ZSCAN23, ZNF587B, RP11-255H23.2, ATP8B1, ACOX3, ALG13, PTPN13, RAD51B, ZNF852, DDX18P5, ZNF75D, EIF4A2, DENND2D, ERI2, RUFY2, FSTL4, RP11-75A9.3, GRIP1, ZNF543, CILK1,
ZNF8-ERVK3-1, SLC23A2, AC002985.3, ADAM10, RP11-108A14.2, GOLGA5, FRY, RP11-420A21.1, REL, COX6CP14, SLC24A1, AHR, AQR, SDR42E1, TPM3P9, CPLANE1, BMP3, ZFP14, RP11-5K16.3, RP11-210N13.1, INTS10, GTF3C3, BTBD16, GS1-165B14.2, CD2AP,
KARS1P1, ZNF207, TRIM27, FARP2, RP11-22B10.3, PEX1, XPO4, GPD2, ZNF528, SENP1, MCM9, ZFYVE26, LCOR, C9orf50, ATG2B, CRIPTOP5, MCTP2, ZNF460, BPTF, OXR1, RP11-632K20.7, NCOA3, MAP4K3, ENTPD3, GNPTAB,
RP3-369A17.6, KDM5B, DCLRE1C, AP3B1, POF1B, ANKRD27, TMC7, VSIG2, ZNF600, PIGN, POC1B, SORL1, ZNF486, TET2, SLITRK6, FAM81B, RP11-269G24.8, YTHDC2, KRTAP5-7, RP11-420K14.6, BRI3BPP1, LONP2, SLC35A1, SRPK1
